# helix

Organism: Homo sapiens
Source: Harmonizome dataset GeneRIF Biological Term Annotations
Set type: biological term
Association: gene-biological term associations from literature-supported statements describing functions of genes
Measurement: association by literature curation

Genes (277):
ABCA1, ABCB1, ABCC1, ABCC4, ABCC8, ABCG2, ADORA2A, ADRB1, ADRB2, AGTR1, AKAP13, AKAP9, AKR1B10, APOA1, APOE, APP, AQP1, AR, ARF1, ARF6, ARL3, ASF1A, ATM, BAX, BCL2,
BCL2A1, BCL2L1, BCL2L2, BDKRB1, BDKRB2, BID, CALCRL, CALR, CARD8, CASP3, CCNA2, CCNC, CCNK, CCR2, CCR5, CD4, CD59, CD74, CD81, CDK2, CDKN1A, CFL1, CFTR, CHMP6, CHP1,
CHRM2, CHRM3, CLIC1, CNGA2, CNR1, CNR2, COL1A1, COL1A2, COL2A1, COL3A1, COL4A2, COL5A1, COL7A1, COL9A1, COL9A2, COL9A3, CPLX1, CSF2, CTHRC1, CUL1, CYB5R3, CYP11B1, CYP51A1, DDR1, DICER1,
DOCK9, DPF2, DRD2, EGFR, EID1, EIF3B, EIF3J, EPHA1, EPN1, EPOR, ERBB2, ERCC6, ESR1, F10, F9, FCGRT, FERMT2, FIS1, FKBP3, FNDC3A, FOXC1, FOXP1, FTL, GABRA1, GCK,
GLUD2, GNAS, GSTA1, GSTM2, GSTP1, GTF2B, GTF2F1, H3-4, HBA1, HBB, HCRT, HCRTR1, HCRTR2, HECTD1, HJV, HLA-B, HLA-C, HLA-DRB1, HMGB1, HMGCL, HOXA11, HOXA13, HRH3, HSP90AA1, HTR2A,
HTR2C, HYI, IAPP, IFNG, IL10, IL15, IL15RA, IL2, INSL3, ITGA5, ITGB1, ITGB3, KARS1, KCNE1, KCNH1, KCNH2, KCNJ11, KCNN4, KCNQ1, KCNQ2, KCNQ4, KCNT2, KIF11, KIR3DL1, KLK3,
KRT1, KRT12, KRT16, KRT17, KRT5, KRT71, KRT83, KRT86, KRT9, LACRT, LDLR, LHCGR, LIG4, LTB4R, LTB4R2, MAPT, MBL2, MDM2, MECR, MGLL, MMP12, MMP2, MUS81, MYD88, NACA,
NELFE, NEUROD6, NFYA, NFYB, NFYC, NR0B2, NR1I3, NR3C1, NR5A1, NR5A2, NREP, OPRK1, OPRM1, OXSR1, OXTR, P4HA1, P4HA2, PARK7, PBX1, PDCD5, PDGFRA, PEBP1, PLSCR1, PPARA, PPARD,
PPARG, PPL, PPP3CA, PRKG1, PRKN, PRL, PRNP, PTGIS, PTH, PTPN1, PYY, RAF1, RARB, RARG, RBBP7, RFX6, RFX7, ROCK2, RP2, RPS6KA5, RXFP1, RYR2, S100A11, S100A3, S100B,
SATB1, SCN2A, SCN5A, SCN9A, SERPINC1, SERPIND1, SERPINH1, SGK1, SH3GLB1, SLC22A2, SLC24A2, SLC28A1, SLC2A1, SLC2A3, SLC6A1, SLC9A1, SNCA, SRP19, STAR, STIM1, SUMO2, TAP1, TDP1, TERC, TFAM,
TGFB1, THRB, TICAM1, TNNC1, TOP1, TP53, TP73, TPM1, TPMT, TRPV5, TSHR, TWIST1, TXN, TYROBP, UBE2D3, UBE2G2, UBE2N, UNC119, UROS, VCL, VDAC1, VDR, VEGFA, VPS25, VWA1,
VWF, YARS1
